GO term: gonad development
Species: Macaca mulatta
Database: Gene Ontology annotations
Description: The process whose specific outcome is the progression of the gonad over time, from its formation to the mature structure. The gonad is an animal organ that produces gametes; in some species it also produces hormones.
Identifier: GO:0008406
Synonyms: gonadogenesis
Parent terms: is a animal organ development; is a reproductive structure development; part of development of primary sexual characteristics
Child terms with annotated genes: male gonad development (51); female gonad development (34)
Aspect: biological process
Evidence codes: IBA biological aspect of ancestor; IEA electronic annotation; ISS sequence or structural similarity

Genes annotated directly (2):
- NR0B1 (nuclear receptor subfamily 0 group B member 1): involved in, IEA; ISS
- AMH (anti-Mullerian hormone): involved in, IBA; IEA

Genes annotated directly: involved in, IEA (4):
- KIT (KIT proto-oncogene, receptor tyrosine kinase)
- FGF8 (fibroblast growth factor 8)
- SALL1 (spalt like transcription factor 1)
- IRX5 (iroquois homeobox 5)

Further genes annotated to more specific terms (74):
ACE, ADAM29, TNFAIP6, ADGRG1, NPPC, SIX4, SRD5A1, WNT4, TGFB2, EIF2B5, KITLG, FOXL2, ZNF830, SOX9, A0A1D5QP04, REN, NR2F2, FGF9, NUP107, LOC713573, LHB, DNAAF11, SOD1, LOC114674119, LHCGR,
GJA1, EIF2B4, WNT5A, LRP2, LSM14B, GATA1, AR, QSOX2, LOC711440, A0A5F7ZIX6, C18H18orf63, CGB8, FSHR, LOC713632, GATA6, ADAM20, BMPR1B, ADAM18, ADAM2, EIF2B2, FSHB, WT1, ADAM21, INHBA, ADAM30,
TEX19, NPR2, TFAP2C, NRIP1, SLIT3, LOC114679594, CCDC182, CEBPB, HYAL3, ING2, GATA3, CYP19A1, AKAP8, LOC709999, SRD5A2, COL9A3, GATA4, WNT2B, NR5A1, RARA, ADAM1, SLIT2, ZFP42, NKX3-1
